Transcription factor: ZSCAN29 (zinc finger and SCAN domain containing 29)
Species: Homo sapiens
Database: ChEA3 tissue library, breast
Content: genes co-expressed with the factor in samples of this tissue

Co-expressed genes (300):
SLC33A1, AQR, ZNF770, UBR1, ZNF81, TUBGCP5, MFAP3, USP46, BTBD7, DDI2, SNX13, ZNF594, ZFYVE16, ZFP30, DNAJC16, ZNF616, SPG11, SLC30A6, PIK3C2A, SLC35F5, DIP2B, PSEN1, ZNF260, ALG10B, TOR1AIP2,
PLEKHA8, RBAK, TMEM168, TAOK1, SELENOI, PEX13, FBXW2, CPSF2, ZNF252P, ANKLE2, MTX3, MGA, CSNK1G1, POLR3A, SLC67A2, MCM9, TMEM33, LNX2, GAPVD1, GFM1, PMS2, LTN1, DNAJB14, GIGYF2, UEVLD,
SYNJ2BP, ZNF623, ATR, ZNF525, UGGT1, VPS13D, ICE2, ZC3H14, PARG, LMTK2, IBTK, SCAF11, EXOC8, SMG1, RBM12B, ZNF619, BMPR1A, PEX1, INTS6, NEU3, LRBA, GALK2, PRR14L, RC3H2, HAPSTR1,
FRRS1, STRN3, SPTLC2, SCAMP1, TASOR, KRABD5, XRN1, SOCS4, GIN1, UTP14C, RNF111, WDR5B, METTL2B, SPAST, GPATCH2L, SEL1L, ATAD2B, PHC3, SETX, NUFIP2, HECTD1, CLPX, ZNF761, ANGEL2, DENND4C,
FAN1, YTHDC2, RBSN, TMEM192, TMEM209, COG2, KLHL28, LINC02210, ZNF624, ZBTB6, TMEM41B, ZNF772, DNAJC10, CTDSPL2, DPP8, ZNF765, ATP6V0A2, ZNF322, RANBP6, TP53BP1, UBA6, USP37, ZNF12, GEN1, ZFP62,
QTRT2, MOCS3, NDUFS1, VPS41, ELMOD2, KIF3A, ACAP2, VPS13A, LEMD3, ZNF33B, PANK3, CCNT1, MRE11, ICE1, LRIG2, TMEM184C, DNAJC14, PTCD2, LMBRD2, LARP4, SGPL1, TMEM87A, GSTCD, TMEM161B, ZNF621,
SLC35A3, ZNF549, ZBTB41, ZNF614, CTD-2245F17.3, TEX2, PIKFYVE, SCAI, VCPIP1, DHX57, DDX6, ZNF451, ZBED6, TMC7, PUS7L, CMTR2, NCKAP1, SERINC5, RANBP2, RAB3GAP2, ZKSCAN1, OTULIN, TM9SF3, SLC30A5, ZNF28,
STX17, KNL1, TYW5, XPNPEP3, HEATR5B, CLCN3, KCTD18, ARFGEF1, XPR1, NAA25, CSNK1A1, HERC2, GSK3B, ZNF106, UBE3A, DBT, GTF2E1, FOCAD, FKTN, HLCS, CLASP2, SLC39A9, MIER3, ENTPD7, IREB2,
TMEM260, ADAM10, MARVELD2, GTF2I, RLIM, TTC39B, NF1, FRYL, SLC38A1, MAPKAPK5, ZFYVE26, ZBED5, MPHOSPH9, FEM1B, NAPEPLD, CAND1, FAM20B, HACD2, ZNF570, PTPN3, DOP1A, RALGAPA1, PPARGC1B, ZNF235, PTPN4,
MFN1, TBCCD1, GTF3C3, IDE, G2E3, DIS3, INO80, PANK1, ZNF8, PRORP, HEATR5A, CCP110, LNPEP, PAPOLG, KIAA1549, DBR1, VEZT, TMEM106B, ZNF736, ATG2B, SEC22A, ZRANB3, CRKL, ALS2, FAABTP,
TRAPPC11, FKBP14, POLK, ZNF197, SLC37A3, TTC5, SDE2, MTRF1, NSD1, ZNF605, ZNF148, ZGRF1, ZNF558, ANKRD31, POGK, PIK3R4, DPY19L4, USP34, SCYL2, FBXL4, HSPA4L, UTP15, POGLUT1, ZNF507, DMXL1,
BKGD, CD46, ZNF639, ERCC6, EDEM3, CERS6, PDS5A, ALG10, ADAM17, ZNF551, BMS1P2, USP45, RBM27, FANCM, WDR17, RAPGEF6, POMK, ZNF398, WAPL, VPS13B, KATNBL1, HEATR3, ZNF669, ZNF250, BIRC6
